extracellular matrix variant
Caenorhabditis elegans, WormBase phenotype annotations

Any variation in the makeup, density or area of the ECM compared to control.

Identifier: WBPhenotype:0001523
Parent terms: is a pericellular component morphology variant; is a cell component morphology variant
Child terms with annotated genes: basal lamina morphology variant (1); neuronal ECM variant (1)

Genes whose perturbation gives this phenotype (12):
- duox-2 (NAD(P)H oxidase (H2O2-forming)): (RNAi) WBPaper00004841
- F53G12.18 (Nematode cuticle collagen N-terminal domain-containing protein): (RNAi) WBPaper00004841
- sqv-6 (Xylosyltransferase sqv-6;protein xylosyltransferase): (allele) WBPaper00005800
- sqv-5 (Chondroitin sulfate synthase sqv-5;Hexosyltransferase): (allele) WBPaper00005867
- sqv-2 (Beta-1,3-galactosyltransferase sqv-2): (allele) WBPaper00005800
- let-4 (Leucine-rich repeat-containing protein let-4): (allele) WBPaper00040698
- egg-6 (Leucine-rich repeat-containing protein egg-6): (allele) WBPaper00040698
- sym-1 (Leucine-rich repeat-containing protein let-4): (allele) WBPaper00040698
- bli-3 (Dual oxidase 1): (RNAi) WBPaper00004841
- bltp-3B (Chorein N-terminal domain-containing protein): (allele) WBPaper00040698
- sqv-1 (UDP-glucuronate decarboxylase): (allele) WBPaper00005540
- sqv-4 (UDP-glucose 6-dehydrogenase): (allele) WBPaper00005541

Further genes annotated to more specific terms (2):
ten-1, mec-1
